# TMP 195

Organism: Homo sapiens
Source: Probes & Drugs

Targets (6):
- HDAC1 (histone deacetylase 1): biochemical pActivity 4.35
- HDAC4 (histone deacetylase 4): biochemical pActivity 6.67
- HDAC7 (histone deacetylase 7): biochemical pActivity 7.84
- HDAC9 (histone deacetylase 9): biochemical pActivity 8.21
- HDAC5 (histone deacetylase 5): biochemical pActivity 6.75
- HDAC8 (histone deacetylase 8): biochemical pActivity 5.68
